Organism: Homo sapiens
Source: Gene Ontology annotations
Aspect: biological process
Evidence codes: IBA biological aspect of ancestor; IMP mutant phenotype; NAS non-traceable author statement

Genes annotated directly (11):
- SEC61B (SEC61 translocon subunit beta): involved in, IBA
- SSR3 (signal sequence receptor subunit 3): involved in, NAS PMID:36697828
- SEC62 (SEC62 preprotein translocation factor): involved in, IMP PMID:29719251; IBA
- SSR2 (signal sequence receptor subunit 2): involved in, NAS PMID:36697828
- SEC61A2 (SEC61 translocon subunit alpha 2): involved in, IBA
- SEC61G (SEC61 translocon subunit gamma): involved in, IBA
- SEC61A1 (SEC61 translocon subunit alpha 1): involved in, IMP PMID:29719251; IBA
- SSR1 (signal sequence receptor subunit 1): involved in, NAS PMID:36697828
- SSR4 (signal sequence receptor subunit 4): involved in, NAS PMID:36697828
- HSPA5 (heat shock protein family A (Hsp70) member 5): involved in, IMP PMID:29719251
- SEC63 (SEC63 protein translocation regulator): involved in, IMP PMID:29719251

Complexes and other annotated entities (1):
- Translocon-associated protein complex: involved in, NAS PMID:36697828

GO term: post-translational protein targeting to membrane, translocation
The process in which a protein translocates through the ER membrane posttranslationally.
Identifier: GO:0031204
Synonyms: posttranslational protein membrane targeting, translocation; posttranslational protein targeting to membrane, translocation; protein translocation during posttranslational protein targeting to membrane
Parent terms: is a intracellular protein transmembrane transport; part of post-translational protein targeting to endoplasmic reticulum membrane
